deacylase activity
Dictyostelium discoideum, Gene Ontology annotations

Catalysis of the reaction: R-CO-X + H2O = R-COOH + HX, hydrolysis of an acyl group or groups from a substrate molecule.

Identifier: GO:0160215
Parent terms: is a catalytic activity
Child terms with annotated genes: aminoacyl-tRNA deacylase activity (10); acyl-CoA hydrolase activity (13); deacetylase activity (10); NAD-dependent protein lysine deacylase activity (5)
Aspect: molecular function
Evidence codes: IBA biological aspect of ancestor; IEA electronic annotation

Genes annotated directly (3):
- DDB_G0289161 (hypothetical protein): enables, IEA
- DDB_G0280525 (hypothetical protein): enables, IBA
- DDB_G0295733 (thioesterase superfamily protein): enables, IEA

Further genes annotated to more specific terms (32):
DDB_G0286507 DDB_G0292458 DDB_G0270262 DDB_G0267598 DDB_G0287741 hibch valS2 DDB_G0290083 DDB_G0270338 mileS DDB_G0268024 DDB_G0276419 argE ileS sir2A DDB_G0279267 sir2E sir2C DDB_G0287519 DDB_G0267600 sir2B DDB_G0280195 malaS alaS pigL
DDB_G0268796 sir2D dtd mleuS valS1 leuS DDB_G0269756
